# GTF2F1 (general transcription factor IIF subunit 1) (part 4 of 6)

Organism: Homo sapiens
Source: GTRD 20.06
Method: at least one ChIP-seq meta-cluster of the factor in the promoter, -1000 to +100 bp from the transcription start site

Bound genes, continued:
HMX1, HMX2, HMX3, HNF1A, HNF1A-AS1, HNF4A, HNF4A-AS1, HNF4G, HNRNPA0, HNRNPA1, HNRNPA2B1, HNRNPA3, HNRNPAB, HNRNPC, HNRNPD, HNRNPDL, HNRNPF, HNRNPH1, HNRNPH2, HNRNPH3, HNRNPK, HNRNPL, HNRNPLL, HNRNPM, HNRNPR,
HNRNPU, HNRNPUL1, HNRNPUL2, HNRNPUL2-BSCL2, HOGA1, HOMER1, HOMER2, HOMEZ, HOOK2, HOOK3, HOXA10-HOXA9, HOXA3, HOXA4, HOXA5, HOXA6, HOXB-AS1, HOXB-AS3, HOXB-AS4, HOXB2, HOXB3, HOXB5, HOXB6, HOXB7, HOXB9, HOXC-AS1,
HOXC10, HOXC13, HOXC4, HOXC5, HOXC6, HOXC9, HOXD1, HOXD11, HOXD3, HOXD8, HOXD9, HP1BP3, HPCA, HPCAL1, HPD, HPDL, HPF1, HPN, HPR, HPRT1, HPS1, HPS3, HPS4, HPS5, HPS6,
HPSE, HPX, HRAS, HRC, HRCT1, HRH1, HRH3, HROB, HS1BP3, HS1BP3-IT1, HS2ST1, HS3ST1, HS3ST2, HS3ST3A1, HS3ST3B1, HS3ST6, HS6ST1, HSBP1, HSCB, HSD11B1L, HSD17B1-AS1, HSD17B10, HSD17B11, HSD17B12, HSD17B14,
HSD17B4, HSD17B6, HSD17B7, HSD17B7P2, HSD17B8, HSD3B7, HSDL1, HSDL2, HSF1, HSF2, HSF2BP, HSF4, HSF5, HSH2D, HSP90AA1, HSP90AB1, HSP90B1, HSPA13, HSPA14, HSPA1A, HSPA1B, HSPA1L, HSPA2, HSPA2-AS1, HSPA4,
HSPA4L, HSPA5, HSPA5-DT, HSPA6, HSPA8, HSPA9, HSPB1, HSPB6, HSPB7, HSPB9, HSPBAP1, HSPBP1, HSPD1, HSPE1, HSPE1-MOB4, HSPG2, HSPH1, HTATIP2, HTD2, HTR3A, HTR5A, HTR7, HTR7P1, HTRA2, HTT,
HTT-AS, HUS1, HUWE1, HYAL1, HYAL2, HYAL3, HYCC1, HYCC2, HYDIN, HYI, HYI-AS1, HYKK, HYLS1, HYMAI, HYOU1, HYPK, IARS1, IARS2, IBA57, IBA57-DT, IBTK, ICA1, ICA1L, ICAM1, ICAM3,
ICAM4-AS1, ICAM5, ICE1, ICE2, ICMT, ICMT-DT, ID1, ID2, ID2-AS1, ID3, ID4, IDE, IDH1, IDH1-AS1, IDH2, IDH3A, IDH3B, IDH3G, IDI1, IDNK, IDS, IDUA, IER2, IER3, IER3IP1,
IER5, IER5L, IFFO1, IFFO2, IFI16, IFI27L1, IFI30, IFI35, IFI6, IFIH1, IFIT1, IFIT2, IFITM1, IFITM10, IFITM2, IFITM3, IFITM5, IFNAR1, IFNGR1, IFNL4, IFRD1, IFRD2, IFT122, IFT140, IFT172,
IFT20, IFT22, IFT25, IFT38, IFT43, IFT46, IFT52, IFT56, IFT57, IFT70A, IFT70B, IFT74, IFT74-AS1, IFT80, IFT81, IFTAP, IGBP1, IGDCC4, IGF1R, IGF2, IGF2BP1, IGF2BP2, IGF2BP3, IGF2R, IGFBP1,
IGFBP3, IGFBP4, IGFL4, IGFLR1, IGHMBP2, IGHVII-22-1, IGKV6D-41, IGLV1-44, IGLV1-47, IGLV1-51, IGLV3-22, IGLV3-32, IGLV4-69, IGLV5-37, IGLV6-57, IGLV9-49, IGLVV-66, IGSF23, IGSF3, IGSF8, IK, IKBIP, IKBKB, IKBKB-DT, IKBKG,
IKZF1, IKZF3, IKZF4, IKZF5, IL10RA, IL10RB, IL11, IL11RA, IL12B, IL13RA1, IL17D, IL17RA, IL17RB, IL17RC, IL17RD, IL18, IL18R1, IL1R1, IL1R2, IL1RAP, IL1RN, IL20, IL20RB, IL23A, IL27RA,
IL32, IL34, IL40, IL4I1, IL4R, IL5, IL5RA, IL6, IL6R, IL6ST, IL6ST-DT, IL7, ILDR2, ILF2, ILF3, ILF3-DT, ILK, ILRUN, ILRUN-AS1, IMMP1L, IMMP2L, IMMT, IMP3, IMP4, IMPA1,
IMPA2, IMPACT, IMPDH1, IMPDH2, INAFM1, INAVA, INCA1, INCENP, INF2, ING1, ING2, ING2-DT, ING3, ING4, ING5, INHA, INHBC, INHBE, INIP, INKA1, INKA2, INKA2-AS1, INO80, INO80B, INO80B-WBP1,
INO80C, INO80D, INO80E, INPP4A, INPP5A, INPP5B, INPP5D, INPP5F, INPP5K, INPPL1, INS, INSIG1, INSIG1-DT, INSIG2, INSL6, INSM2, INSR, INSRR, INTS1, INTS10, INTS11, INTS12, INTS13, INTS14, INTS15,
INTS2, INTS3, INTS4, INTS5, INTS6, INTS6-AS1, INTS6L, INTS6L-AS1, INTS7, INTS8, INTS9, INTU, INVS, IP6K1, IP6K2, IPMK, IPO11, IPO13, IPO4, IPO5, IPO7, IPO8, IPO9, IPO9-AS1, IPPK,
IQANK1, IQCB1, IQCC, IQCE, IQCH, IQCH-AS1, IQCK, IQCN, IQGAP1, IQGAP2, IQGAP3, IQSEC1, IQUB, IRAG1-AS1, IRAK1, IRAK1BP1, IRAK2, IRAK4, IREB2, IRF1, IRF2, IRF2-DT, IRF2BP1, IRF2BP2, IRF2BPL,
IRF3, IRF4, IRF6, IRF7, IRF9, IRGQ, IRS1, IRS2, IRX2, IRX3, IRX5, ISCA1, ISCA2, ISCU, ISG15, ISG20, ISG20L2, ISL1, ISL2, ISLR2, ISOC1, ISOC2, IST1, ISY1, ISY1-RAB43,
ISYNA1, ITCH, ITFG1, ITFG2, ITFG2-AS1, ITGA1, ITGA2, ITGA2B, ITGA3, ITGA5, ITGA6, ITGA7, ITGA9-AS1, ITGAE, ITGAV, ITGB1, ITGB1-DT, ITGB1BP1, ITGB1BP2, ITGB2, ITGB3, ITGB3BP, ITGB4, ITGB5, ITGB8,
ITIH2, ITIH3, ITIH4, ITK, ITM2B, ITM2C, ITPA, ITPK1, ITPKA, ITPKC, ITPR1, ITPR1-DT, ITPR2, ITPR3, ITPRID2, ITPRIP, ITPRIPL1, ITPRIPL2, ITSN1, ITSN2, IVD, IVNS1ABP, IWS1, IZUMO1, IZUMO2,
IZUMO4, JADE1, JADE2, JAG1, JAG2, JAGN1, JAK2, JAK3, JAM3, JAML, JARID2, JAZF1, JKAMP, JMJD1C, JMJD4, JMJD6, JMJD8, JMY, JOSD1, JOSD2, JPH1, JPT1, JPT2, JPX, JRK,
JRKL, JSRP1, JTB, JTB-DT, JUN, JUNB, JUND, JUP, KALRN, KANK1, KANK2, KANSL1, KANSL1-AS1, KANSL1L, KANSL2, KANSL3, KANTR, KARS1, KASH5, KAT14, KAT2A, KAT2B, KAT5, KAT6A, KAT6B,
KAT7, KAT8, KATNA1, KATNAL1, KATNAL2, KATNB1, KATNBL1, KATNIP, KAZALD1, KAZALD1-DT, KAZN, KBTBD11-OT1, KBTBD2, KBTBD3, KBTBD4, KBTBD6, KBTBD6-DT, KBTBD7, KBTBD8, KCMF1, KCNAB1, KCNAB2, KCNB1, KCNC3, KCNC4,
KCNC4-DT, KCND3, KCNG3, KCNH1, KCNH2, KCNH3, KCNH4, KCNH6, KCNIP2, KCNIP2-AS1, KCNIP3, KCNJ10, KCNJ14, KCNJ4, KCNJ6, KCNK1, KCNK12, KCNK15, KCNK2, KCNK5, KCNK6, KCNMB3, KCNMB4, KCNN2, KCNN3,
KCNQ1OT1, KCNQ2, KCNQ4, KCNS1, KCNS2, KCNS3, KCNT1, KCNT2, KCP, KCTD1, KCTD10, KCTD11, KCTD13, KCTD14, KCTD15, KCTD16, KCTD18, KCTD19, KCTD2, KCTD20, KCTD21, KCTD21-AS1, KCTD3, KCTD5, KCTD7,
KCTD9, KDELR1, KDELR2, KDF1, KDM1A, KDM1B, KDM2A, KDM2B, KDM3A, KDM3B, KDM4A, KDM4B, KDM4C, KDM4D, KDM5A, KDM5B, KDM5C, KDM5D, KDM6A, KDM6B, KDM7A, KDM7A-DT, KDM8, KDSR, KDSR-DT,
KEAP1, KGD4, KHDC1, KHDC1-AS1, KHDC4, KHDRBS1, KHDRBS3, KHK, KHNYN, KHSRP, KIAA0040, KIAA0232, KIAA0319, KIAA0319L, KIAA0513, KIAA0586, KIAA0753, KIAA0825, KIAA1143, KIAA1191, KIAA1328, KIAA1549, KIAA1586, KIAA1614, KIAA1671,
KIAA1958, KIAA2013, KICS2, KIDINS220, KIF11, KIF13A, KIF13B, KIF14, KIF15, KIF16B, KIF17, KIF18A, KIF18B, KIF1A, KIF1B, KIF1C, KIF20A, KIF20B, KIF21A, KIF21B, KIF22, KIF23, KIF23-AS1, KIF26B, KIF26B-AS1,
KIF27, KIF2A, KIF2C, KIF3A, KIF3B, KIF3C, KIF4A, KIF4B, KIF5A, KIF5B, KIF9, KIFAP3, KIFBP, KIFC1, KIFC2, KIFC3, KIN, KIRREL2, KISS1R, KIT, KITLG, KIZ, KLB, KLC1, KLC2,
KLC3, KLC4, KLF1, KLF11, KLF13, KLF14, KLF15, KLF16, KLF2, KLF2-DT, KLF2P2, KLF3, KLF4, KLF5, KLF6, KLF7, KLHDC1, KLHDC10, KLHDC2, KLHDC3, KLHDC4, KLHDC7B, KLHDC8A, KLHDC8B, KLHDC9,
KLHL11, KLHL12, KLHL13, KLHL17, KLHL18, KLHL20, KLHL21, KLHL22, KLHL24, KLHL25, KLHL26, KLHL27, KLHL28, KLHL3, KLHL32, KLHL35, KLHL36, KLHL42, KLHL5, KLHL7, KLHL8, KLK1, KLK10, KLK13, KLK2,
KLK4, KLK8, KLLN, KLRC2, KLRG1, KLRK1, KMO, KMT2A, KMT2B, KMT2C, KMT2D, KMT2E, KMT5A, KMT5B, KMT5C, KNL1, KNOP1, KNSTRN, KNTC1, KPNA1, KPNA2, KPNA3, KPNA4, KPNA5, KPNA6,
KPNA7, KPNB1, KPNB1-DT, KPTN, KRABD2, KRABD3, KRABD4, KRABD5, KRAS, KRCC1, KRI1, KRIT1, KRR1, KRT10, KRT10-AS1, KRT15, KRT17, KRT18, KRT18P34, KRT18P48, KRT18P5, KRT18P55, KRT19, KRT42P, KRT7,
KRT7-AS, KRT8, KRT80, KRT8P12, KRTAP10-6, KRTAP5-14P, KRTAP5-5, KRTAP5-AS1, KRTCAP2, KRTDAP, KSR1, KTI12, KTN1, KTN1-AS1, KXD1, KYAT1, KYAT3, KYNU, L1CAM, L2HGDH, L3HYPDH, L3MBTL1, L3MBTL2, L3MBTL3, LACC1,
LACTB, LACTB2, LACTB2-AS1, LACTBL1, LAD1, LAGE3, LAMA2, LAMA5, LAMB1, LAMB2, LAMB3, LAMC1, LAMC2, LAMP1, LAMP2, LAMP3, LAMTOR1, LAMTOR2, LAMTOR4, LAMTOR5, LAMTOR5-AS1, LANCL1, LANCL2, LAP3, LAPTM4A,
LAPTM4B, LARGE1, LARGE1-AS1, LARGE2, LARP1, LARP1B, LARP4, LARP4B, LARP4B-DT, LARP7, LARS1, LARS2, LAS1L, LASP1, LAT, LATS1, LATS2, LBH, LBHD1, LBR, LBX1, LBX2, LCA5, LCAT, LCDR,
LCK, LCLAT1, LCMT1, LCMT1-AS1, LCMT2, LCN2, LCN8, LCN9, LCNL1, LCOR, LCORL, LCP1, LDAF1, LDAH, LDB1, LDHA, LDHAL6A, LDHB, LDHD, LDLR, LDLRAD3, LDLRAP1, LEAP2, LEF1, LEF1-AS1,
LEFTY2, LEKR1, LEMD2, LEMD3, LENEP, LENG1, LENG8, LENG8-AS1, LENG9, LEO1, LEPR, LEPROT, LEPROTL1, LETM1, LETM2, LETMD1, LFNG, LGALS1, LGALS3, LGALS3BP, LGALS4, LGALS8, LGALSL, LGI3, LGI4,
LGMN, LGR4, LGR5, LGR6, LHB, LHFPL2, LHFPL4, LHFPL5, LHPP, LHX2, LHX3, LHX4, LHX6, LHX9, LIAS, LIAT1, LIFR, LIFR-AS1, LIG1, LIG3, LIG4, LILRB3, LIM2, LIMA1, LIMD1,
LIMD2, LIME1, LIMK1, LIMK2, LIMS1, LIMS2, LIN28A, LIN28B, LIN28B-AS1, LIN52, LIN54, LIN7A, LIN7B, LIN7C, LIN9, LINC-PINT, LINC00051, LINC00052, LINC00112, LINC00200, LINC00240, LINC00242, LINC00261, LINC00327, LINC00339,
LINC00355, LINC00383, LINC00466, LINC00467, LINC00471, LINC00473, LINC00479, LINC00484, LINC00491, LINC00494, LINC00504, LINC00520, LINC00543, LINC00574, LINC00592, LINC00609, LINC00620, LINC00629, LINC00652, LINC00661, LINC00662, LINC00664, LINC00665, LINC00667, LINC00680,
LINC00682, LINC00687, LINC00689, LINC00706, LINC00847, LINC00850, LINC00853, LINC00857, LINC00863, LINC00869, LINC00870, LINC00879, LINC00881, LINC00886, LINC00896, LINC00898, LINC00910, LINC00921, LINC00933, LINC00939, LINC00942, LINC00954, LINC00957, LINC00958, LINC00964,
LINC01003, LINC01011, LINC01012, LINC01018, LINC01029, LINC01089, LINC01097, LINC01101, LINC01115, LINC01124, LINC01126, LINC01128, LINC01132, LINC01140, LINC01144, LINC01152, LINC01169, LINC01191, LINC01194, LINC01210, LINC01234, LINC01260, LINC01270, LINC01271, LINC01275,
LINC01278, LINC01285, LINC01287, LINC01347, LINC01348, LINC01356, LINC01391, LINC01398, LINC01399, LINC01409, LINC01426, LINC01431, LINC01436, LINC01446, LINC01448, LINC01465, LINC01484, LINC01485, LINC01503, LINC01513, LINC01524, LINC01531, LINC01537, LINC01547, LINC01549,
LINC01551, LINC01558, LINC01562, LINC01569, LINC01572, LINC01586, LINC01600, LINC01606, LINC01607, LINC01623, LINC01629, LINC01635, LINC01637, LINC01686, LINC01703, LINC01730, LINC01750, LINC01756, LINC01767, LINC01770, LINC01778, LINC01779, LINC01806, LINC01816, LINC01820,
LINC01843, LINC01844, LINC01849, LINC01852, LINC01864, LINC01876, LINC01890, LINC01898, LINC01962, LINC01970, LINC01972, LINC01973, LINC01978, LINC01979, LINC01990, LINC02008, LINC02015, LINC02022, LINC02026, LINC02028, LINC02029, LINC02068, LINC02118, LINC02125, LINC02166,
LINC02168, LINC02175, LINC02193, LINC02202, LINC02226, LINC02236, LINC02268, LINC02280, LINC02281, LINC02282, LINC02288, LINC02321, LINC02323, LINC02328, LINC02356, LINC02361, LINC02363, LINC02366, LINC02372, LINC02418, LINC02432, LINC02453, LINC02476, LINC02482, LINC02506,
LINC02518, LINC02525, LINC02532, LINC02541, LINC02569, LINC02572, LINC02577, LINC02579, LINC02583, LINC02593, LINC02609, LINC02610, LINC02613, LINC02614, LINC02615, LINC02652, LINC02684, LINC02709, LINC02716, LINC02722, LINC02724, LINC02739, LINC02762, LINC02764, LINC02766,
LINC02777, LINC02798, LINC02800, LINC02846, LINC02851, LINC02863, LINC02870, LINC02872, LINC02882, LINC02889, LINC02891, LINC02897, LINC02901, LINC02944, LINC02963, LINC02980, LINC02981, LINC02983, LINC02985, LINC02987, LINC03008, LINC03009, LINC03011, LINC03014, LINC03015,
LINC03021, LINC03034, LINC03048, LINC03050, LINC03051, LINC03052, LINC03064, LINC03065, LINC03100, LINC03126, LINC03143, LINC03146, LINGO1, LINS1, LIPA, LIPE, LIPH, LIPT1, LIPT2, LITAF, LITATS1, LIX1L, LIX1L-AS1, LLGL2, LLPH,
LLPH-DT, LMAN1, LMAN1L, LMAN2, LMAN2L, LMBR1, LMBR1L, LMBRD1, LMBRD2, LMCD1, LMF1, LMF2, LMLN, LMNA, LMNB1, LMNB1-DT, LMNB2, LMNTD1, LMO1, LMO2, LMO4, LMO7, LMOD1, LMTK1, LMTK2,
LMTK3, LMX1A, LNC-LBCS, LNCATV, LNCMB1, LNCOC1, LNCTAM34A, LNP1, LNPEP, LNPK, LNX2, LOC100128362, LOC100128770, LOC100130357, LOC100130612, LOC100131041, LOC100131496, LOC100287290, LOC100288001, LOC100288637, LOC100289091, LOC100289230, LOC100419318, LOC100419928, LOC100420066,
LOC100420647, LOC100421259, LOC100422399, LOC100505942, LOC100505985, LOC100506235, LOC100506474, LOC100507053, LOC100507250, LOC100507562, LOC100533679, LOC100652758, LOC100996437, LOC100996660, LOC101926907, LOC101927259, LOC101927344, LOC101927572, LOC101927661, LOC101927687, LOC101927702, LOC101927708, LOC101927993, LOC101928053, LOC101928295,
LOC101928450, LOC101928525, LOC101928565, LOC101928796, LOC101928965, LOC101929270, LOC101929372, LOC101929408, LOC101929566, LOC101929609, LOC101929657, LOC102723324, LOC102723971, LOC102724023, LOC102724087, LOC102724135, LOC102724159, LOC102724220, LOC102724323, LOC102724511, LOC102724849, LOC105274304, LOC105369147, LOC105369167, LOC105369306,
LOC105369728, LOC105369885, LOC105370024, LOC105370061, LOC105370103, LOC105370409, LOC105370460, LOC105370532, LOC105370921, LOC105370947, LOC105370969, LOC105371062, LOC105371083, LOC105371240, LOC105371430, LOC105371773, LOC105371789, LOC105371824, LOC105372165, LOC105372295, LOC105372321, LOC105372430, LOC105372480, LOC105372705, LOC105372710,
LOC105373346, LOC105373496, LOC105373888, LOC105373974, LOC105374308, LOC105374524, LOC105374655, LOC105376060, LOC105376292, LOC105376892, LOC105376944, LOC105377134, LOC105377329, LOC105379109, LOC105379311, LOC105379327, LOC107984643, LOC107984851, LOC107984948, LOC107985532, LOC107985688, LOC107986237, LOC107986277, LOC122526780, LOC124900193,
LOC124900275, LOC124900291, LOC124900316, LOC124900322, LOC124900329, LOC124900339, LOC124900348, LOC124900370, LOC124900372, LOC124900375, LOC124900380, LOC124900399, LOC124900414, LOC124900419, LOC124900430, LOC124901355, LOC124901405, LOC124901582, LOC124901619, LOC124902108, LOC124902280, LOC124902453, LOC124902723, LOC124902769, LOC124902860,
LOC124903031, LOC124903398, LOC124903567, LOC124903574, LOC124903629, LOC124903667, LOC124903670, LOC124903852, LOC124903931, LOC124904048, LOC124904072, LOC124904154, LOC124904411, LOC124904522, LOC124904535, LOC124904613, LOC124904631, LOC124904634, LOC124904686, LOC124904695, LOC124904795, LOC124904890, LOC124904917, LOC124904965, LOC124905119,
LOC124905134, LOC124906712, LOC124906892, LOC124907725, LOC124907880, LOC124907890, LOC124909376, LOC124909425, LOC127814295, LOC284788, LOC375196, LOC388282, LOC400026, LOC643381, LOC646012, LOC646548, LOC729732, LOC730098, LOC730668, LOH12CR2, LONP1, LONP2, LONRF3, LOX, LOXHD1,
LOXL2, LOXL3, LOXL4, LPAR2, LPAR5, LPAR6, LPCAT1, LPCAT2, LPCAT3, LPCAT4, LPIN1, LPIN2, LPIN3, LPP, LPP-AS2, LPXN, LRAT, LRATD2, LRBA, LRCH1, LRCH3, LRCH4, LRFN2, LRFN4, LRG1,
LRIF1, LRIG2, LRIG2-DT, LRIG3, LRIG3-DT, LRP1, LRP10, LRP11, LRP12, LRP2BP, LRP3, LRP4, LRP4-AS1, LRP5, LRP5L, LRP6, LRPAP1, LRPPRC, LRR1, LRRC1, LRRC14, LRRC2, LRRC2-AS1, LRRC20, LRRC23,
LRRC26, LRRC27, LRRC28, LRRC3-DT, LRRC36, LRRC37A, LRRC37A17P, LRRC37A3, LRRC37A5P, LRRC37A6P, LRRC37B, LRRC38, LRRC4, LRRC40, LRRC41, LRRC42, LRRC45, LRRC46, LRRC47, LRRC49, LRRC51, LRRC56, LRRC57, LRRC58, LRRC59,
LRRC61, LRRC63, LRRC7, LRRC71, LRRC74B, LRRC75B, LRRC8A, LRRC8B, LRRC8C, LRRC8C-DT, LRRC8D, LRRC8E, LRRCC1, LRRD1, LRRFIP1, LRRFIP2, LRRIQ3, LRRK1, LRRK2, LRRN1, LRRN2, LRSAM1, LRWD1, LSG1, LSM1,
LSM10, LSM11, LSM12, LSM14A, LSM14B, LSM2, LSM3, LSM4, LSM5, LSM6, LSM7, LSM8, LSP1, LSR, LSS, LST1, LTA4H, LTAP1, LTB4R2, LTBP1, LTBP2, LTBP3, LTBP4, LTBR, LTK,
LTN1, LTO1, LTV1, LUC7L, LUC7L2, LUC7L3, LUCAT1, LURAP1, LURAP1L, LURAP1L-AS1, LUZP1, LY6G5C, LY6K, LY6S-AS1, LYAR, LYL1, LYN, LYPD3, LYPD4, LYPD5, LYPD6, LYPLA1, LYPLA2, LYPLAL1, LYPLAL1-DT,
LYRM1, LYRM2, LYRM4, LYRM7, LYRM9, LYSMD1, LYSMD2, LYSMD3, LYSMD4, LYST, LYZ, LZIC, LZTFL1, LZTR1, LZTS2, LZTS3, M6PR, MAB21L3, MACF1, MACIR, MACO1, MACROD1, MACROH2A1, MACROH2A2, MAD1L1,
MAD2L1, MAD2L1BP, MAD2L2, MADCAM1, MADD, MAEA, MAF, MAF1, MAFA, MAFB, MAFF, MAFK, MAFTRR, MAG, MAGEA12, MAGEB1, MAGEB2, MAGED1, MAGED2, MAGEF1, MAGI1, MAGI2, MAGI2-AS3, MAGI3, MAGIX,
MAGOH, MAGOH-DT, MAGOHB, MAGT1, MAHAC, MAIP1, MAJIN, MAK, MAK16, MALAT1, MALRD1, MALSU1, MALT1, MALT1-AS1, MAML1, MAML2, MAML3, MAMSTR, MAN1A1, MAN1A2, MAN1B1, MAN1B1-DT, MAN1C1, MAN2A1, MAN2A2,
MAN2B1, MAN2C1, MANBAL, MANEA, MANEA-DT, MANEAL, MANF, MANSC1, MAP1A, MAP1B, MAP1LC3B, MAP1LC3B2, MAP1S, MAP2K1, MAP2K2, MAP2K3, MAP2K4, MAP2K4P1, MAP2K5, MAP2K5-DT, MAP2K6, MAP2K7, MAP3K1, MAP3K11, MAP3K12,
MAP3K13, MAP3K14, MAP3K2, MAP3K2-DT, MAP3K20, MAP3K3, MAP3K4, MAP3K5, MAP3K6, MAP3K7, MAP3K8, MAP3K9, MAP3K9-DT, MAP4, MAP4K1, MAP4K1-AS1, MAP4K2, MAP4K3, MAP4K3-DT, MAP4K4, MAP4K5, MAP7-AS1, MAP7D1, MAP7D3, MAPDA,
MAPK1, MAPK12, MAPK13, MAPK14, MAPK1IP1L, MAPK3, MAPK6, MAPK6-DT, MAPK7, MAPK8, MAPK8IP1, MAPK8IP2, MAPK8IP3, MAPK9, MAPK9-DT, MAPKAP1, MAPKAPK3, MAPKAPK5, MAPKAPK5-AS1, MAPKBP1, MAPRE1, MAPRE2, MAPT, MARCHF10, MARCHF10-DT,
MARCHF2, MARCHF3, MARCHF4, MARCHF5, MARCHF6, MARCHF6-DT, MARCHF7, MARCHF8, MARCHF9, MARCKS, MARF1, MARK2, MARK3, MARK4, MARS1, MARS2, MARVELD1, MARVELD3, MASP1, MASP2, MAST1, MAST2, MAST3, MAST4, MASTL,
MAT2A, MAT2B, MATCAP1, MATCAP2, MATK, MATN1, MATN1-AS1, MATR3, MAU2, MAVS, MAX, MAZ, MBD1, MBD2, MBD3, MBD3L1, MBD4, MBD5, MBD6, MBIP, MBLAC2, MBNL1, MBNL1-AS1, MBNL2, MBNL3,
MBOAT1, MBOAT2, MBOAT7, MBTD1, MBTPS1, MBTPS2, MC1R, MC3R, MC5R, MCAM, MCAT, MCCC1, MCCC2, MCEE, MCF2L, MCF2L2, MCFD2, MCIDAS, MCL1, MCM10, MCM2, MCM3, MCM3AP, MCM3AP-AS1, MCM4,
MCM5, MCM6, MCM7, MCM8, MCM8-AS1, MCM9, MCMBP, MCOLN1, MCPH1, MCPH1-DT, MCRIP1, MCRIP2, MCRS1, MCTP1, MCTS1, MCTS2, MCU, MCUB, MCUR1, MDC1, MDGA1, MDH1, MDH1B, MDH2, MDK,
MDM2, MDM4, MDN1, MDP1, ME1, ME2, ME3, MEA1, MEAF6, MEAK7, MECOM, MECP2, MECR, MED1, MED10, MED11, MED12, MED12L, MED13, MED13L, MED14, MED15, MED16, MED17, MED18,
MED19, MED20, MED21, MED22, MED23, MED24, MED25, MED26, MED27, MED28, MED28-DT, MED29, MED30, MED31, MED4, MED6, MED7, MED8, MED9, MEF2A, MEF2C, MEF2C-AS1, MEF2C-AS2, MEF2D, MEGF10,
MEGF11, MEGF8, MEGF9, MEI1, MEIG1, MEIOB, MEIOC, MEIOSIN, MEIS1, MEIS2, MEIS3, MELK, MELTF, MELTF-AS1, MEMO1, MEMO1P4, MEN1, MEPCE, MERTK, MESD, MESP1, MEST, MET, METAP1, METAP1D,
METAP2, Metazoa_SRP, METRN, METRNL, METTL1, METTL13, METTL14, METTL14-DT, METTL15, METTL16, METTL17, METTL18, METTL21A, METTL22, METTL23, METTL25, METTL25B, METTL26, METTL27, METTL2A, METTL2B, METTL3, METTL4, METTL5, METTL6,
METTL8, METTL9, MEX3A, MEX3C, MEX3D, MFAP1, MFAP2, MFAP3, MFAP5, MFF, MFF-DT, MFGE8, MFN1, MFN2, MFNG, MFSD1, MFSD11, MFSD12, MFSD2B, MFSD8, MGA, MGAT1, MGAT2, MGAT3, MGAT4A,
MGAT4B, MGAT5, MGAT5B, MGC16275, MGLL, MGME1, MGMT, MGRN1, MGST1, MGST2, MGST3, MHENCR, MIA2, MIA2-AS1, MIA3, MIAT, MIATNB, MIB1, MIB2, MICA, MICAL1, MICAL2, MICAL3, MICALL2, MICB,
MICOS10, MICOS10-DT, MICOS13, MICU1, MICU2, MICU3, MID1, MID1IP1, MIDEAS, MIDEAS-AS1, MIDN, MIEF1, MIEN1, MIER1, MIER2, MIER3, MIF, MIF4GD, MIF4GD-DT, MIGA1, MIGA2, MIIP, MILIP, MIMS1, MIMS2,
MIMT1, MINCR, MINDY1, MINDY2, MINDY2-DT, MINDY3, MINK1, MINPP1, MIOS, MIP, MIPEP, MIPEPP3, MIPOL1, MIR1-1HG, MIR100HG, MIR106B, MIR1202, MIR1226, MIR1229, MIR1231, MIR1250, MIR1258, MIR125A, MIR1289-1, MIR1293,
MIR1297, MIR1302-3, MIR130AHG, MIR138-1, MIR142HG, MIR145, MIR146B, MIR1470, MIR148A, MIR152, MIR153-1, MIR1538, MIR17HG, MIR181A2HG, MIR190B, MIR191, MIR1915, MIR1915HG, MIR193A, MIR193BHG, MIR194-1, MIR194-2HG, MIR196A1, MIR210, MIR210HG,
MIR2113HG, MIR219A1, MIR223HG, MIR2276, MIR22HG, MIR23A, MIR25, MIR27A, MIR301B, MIR302A, MIR302C, MIR302CHG, MIR302D, MIR3074, MIR3124, MIR3132, MIR3142HG, MIR3143, MIR3153, MIR3154, MIR3178, MIR3180-5, MIR3181, MIR3185, MIR3187,
MIR3188, MIR3189, MIR3190, MIR3193, MIR3199-2, MIR320A, MIR33A, MIR34AHG, MIR3613, MIR3621, MIR3646, MIR3659HG, MIR3661, MIR3663, MIR367, MIR3678, MIR375, MIR378D2HG, MIR3912, MIR3913-1, MIR3918, MIR3928, MIR3929, MIR3936HG, MIR3939,
MIR4254, MIR4258, MIR4259, MIR4273, MIR4289, MIR429, MIR4300HG, MIR4309, MIR4314, MIR4421, MIR4428, MIR4429, MIR4434, MIR4435-2HG, MIR4437, MIR4449, MIR4453HG, MIR4458HG, MIR4466, MIR4470, MIR4479, MIR4482, MIR4492, MIR4500HG, MIR4505,
MIR4512, MIR4515, MIR4519, MIR4521, MIR4522, MIR4525, MIR4530, MIR4531, MIR4638, MIR4648, MIR4664, MIR4672, MIR4673, MIR4674, MIR4692, MIR4710, MIR4713HG, MIR4716, MIR4718, MIR4727, MIR4733, MIR4734, MIR4754, MIR4757, MIR4767,
MIR4783, MIR4787, MIR4795, MIR4999, MIR5087, MIR5088, MIR5091, MIR5093, MIR5188, MIR5191, MIR548AL, MIR548XHG, MIR5588, MIR5684, MIR5695, MIR5696, MIR5700, MIR5708, MIR574, MIR602, MIR6068, MIR6089, MIR6090, MIR615, MIR616,
MIR618, MIR648, MIR6500, MIR6515, MIR662, MIR6728, MIR6737, MIR6745, MIR6750, MIR6752, MIR6769B, MIR6775, MIR6781, MIR6790, MIR6792, MIR6807, MIR6815, MIR6816, MIR6821, MIR6828, MIR6853, MIR6892, MIR7-3, MIR7-3HG, MIR7111,
MIR7153, MIR7155, MIR7157, MIR759, MIR760, MIR762HG, MIR7845, MIR7974, MIR8077, MIR9-1, MIR9-1HG, MIR9-3HG, MIR93, MIR933, MIR99AHG, MIR99B, MIRLET7E, MIRLET7I, MIRLET7IHG, MIS12, MIS18BP1, MISFA, MISO1, MISP, MISP3,
MITD1, MITF, MIX23, MIXL1, MKI67, MKKS, MKLN1, MKLN1-AS, MKNK1, MKNK2, MKRN1, MKRN2, MKRN3, MKS1, MLEC, MLF1, MLF1-DT, MLF2, MLH1, MLKL, MLLT1, MLLT10, MLLT3, MLLT6, MLN,
MLPH, MLST8, MLX, MLXIP, MLXIPL, MLYCD, MMAB, MMACHC, MMADHC, MMADHC-DT, MMD, MME, MMEL1, MMP11, MMP15, MMP24OS, MMP25, MMRN2, MMS19, MMS22L, MMUT, MNAT1, MND1, MNMIP1, MNS1,
MNT, MNX1, MOB1A, MOB1B, MOB3A, MOB3B, MOB3C, MOB4, MOCOS, MOCS1, MOCS2, MOCS2-DT, MOCS3, MOGAT3, MOGS, MOK, MON1A, MON1B, MON2, MORC1, MORC2, MORC3, MORF4L1, MORF4L2, MORN1,
MORN2, MORN3, MORN4, MORN5, MOSMO, MOSPD2, MOSPD3, MOV10, MOV10L1, MPC1, MPC2, MPDU1, MPDU1-AS1, MPDZ, MPG, MPHOSPH10, MPHOSPH6, MPHOSPH8, MPHOSPH9, MPI, MPIG6B, MPLKIP, MPND, MPO, MPP1,
MPP2, MPP3, MPPE1, MPRIP, MPST, MPV17, MPV17L, MPV17L2, MPZL1, MPZL2, MPZL3, MR1, MRAP, MRAP2, MRAS, MRC2, MRE11, MREG, MRFAP1, MRFAP1L1, MRFAP1L2, MRGBP, MRGPRF-AS1, MRGPRG-AS1, MRI1,
MRM1, MRM2, MRM3, MRNIP, MRNIP-DT, MROCKI, MROH1, MROH8, MRPL1, MRPL10, MRPL11, MRPL12, MRPL13, MRPL14, MRPL15, MRPL16, MRPL17, MRPL18, MRPL19, MRPL2, MRPL20, MRPL20-AS1, MRPL21, MRPL22, MRPL24,
MRPL27, MRPL28, MRPL3, MRPL30, MRPL32, MRPL33, MRPL34, MRPL35, MRPL36, MRPL37, MRPL38, MRPL39, MRPL4, MRPL40, MRPL42, MRPL43, MRPL44, MRPL45, MRPL46, MRPL47, MRPL48, MRPL49, MRPL50, MRPL51, MRPL52,
MRPL53, MRPL54, MRPL55, MRPL57, MRPL58, MRPL9, MRPS10, MRPS11, MRPS12, MRPS14, MRPS15, MRPS16, MRPS17, MRPS18A, MRPS18B, MRPS18C, MRPS2, MRPS21, MRPS22, MRPS23, MRPS24, MRPS25, MRPS26, MRPS27, MRPS28,
MRPS30, MRPS30-DT, MRPS31, MRPS31P5, MRPS33, MRPS34, MRPS35, MRPS5, MRPS6, MRPS7, MRPS9, MRRF, MRS2, MRTFA, MRTFB, MRTO4, MS4A13, MSANTD2, MSANTD2-AS1, MSANTD3, MSANTD4, MSH2, MSH3, MSH5, MSH5-SAPCD1,
MSH6, MSI2, MSL1, MSL2, MSL3, MSL3P1, MSLN, MSMO1, MSMP, MSN, MSRA, MSRB1, MSRB2, MSRB3, MST1, MST1L, MST1R, MSTO1, MSX1, MT-ATP6, MT-CO2, MT-CO3, MT-ND1, MT-ND3, MT-RNR1,
MT-RNR2, MT-TA, MT-TC, MT-TD, MT-TF, MT-TG, MT-TL1, MT-TN, MT-TP, MT-TV, MT-TY, MT1E, MT1G, MT1H, MT1P3, MT1X, MT2A, MTA1, MTA2, MTA3, MTAP, MTARC1, MTARC2, MTBP, MTCH1,
MTCH2, MTCL1, MTCL2, MTCO1P3, MTCO2P5, MTCO3P12, MTCP1, MTDH, MTDHP2, MTDHP4, MTERF1, MTERF2, MTERF3, MTERF4, MTF1, MTF2, MTFP1, MTFR1, MTFR2, MTG1, MTG2, MTHFD1, MTHFD1L, MTHFD2, MTHFD2L,
MTHFR, MTHFS, MTHFSD, MTIF2, MTIF3, MTLN, MTMR10, MTMR11, MTMR12, MTMR14, MTMR2, MTMR3, MTMR4, MTMR7, MTMR9, MTMR9LP, MTNAP1, MTND5P11, MTO1, MTOR, MTPAP, MTPN, MTR, MTRES1, MTREX,
MTRF1, MTRF1L, MTRFR, MTRR, MTSS2, MTTP, MTURN, MTUS1, MTUS1-DT, MTUS2, MTX1, MTX2, MTX3, MUC1, MUC20, MUC3A, MUL1, MUS81, MUTYH, MVB12A, MVB12B, MVD, MVK, MVP, MX1,
MX2, MXD1, MXD3, MXD4, MXI1, MXRA7, MXRA8, MYADM, MYB, MYBBP1A, MYBL1, MYBL2, MYBPHL, MYC, MYCBP, MYCBP2, MYCBP2-AS1, MYCBPAP, MYCN, MYCNOS, MYD88, MYDGF, MYEF2, MYEOV, MYG1,
MYH10, MYH14, MYH7B, MYH9, MYH9-DT, MYL11, MYL12-AS1, MYL12A, MYL12B, MYL5, MYL6, MYL6B, MYL6B-AS1, MYL9, MYLIP, MYLK, MYNN, MYO15A, MYO15B, MYO16, MYO18A, MYO18B, MYO19, MYO1B, MYO1C,
MYO1D, MYO1E, MYO1F, MYO1G, MYO3B-AS1, MYO5A, MYO5B, MYO6, MYO7A, MYO9A, MYO9B, MYOF, MYOM3, MYORG, MYPN, MYPOP, MYRF, MYRIP, MYSM1, MYZAP, MZF1, MZT1, MZT2A, MZT2B, N4BP1,
N4BP2, N4BP2L2, N4BP3, NAA15, NAA16, NAA20, NAA25, NAA30, NAA35, NAA38, NAA40, NAA50, NAA50P2, NAA60, NAA80, NAAA, NAALAD2, NAALADL1, NAALADL2, NAB1, NAB2, NABP1, NABP2, NACA, NACA2,
NACC1, NACC2, NADK, NADK2, NADSYN1, NAE1, NAF1, NAGA, NAGK, NAGLU, NAGPA, NAGPA-AS1, NAGS, NAIF1, NALF1, NALT1, NAMPT, NAMPT-AS1, NANOS1, NANOS3, NANP, NANS, NAP1L1, NAP1L4, NAP1L6P,
NAPA, NAPB, NAPEPLD, NAPG, NAPRT, NARF, NARF-AS2, NARS1, NARS2, NASP, NAT1, NAT10, NAT14, NAT9, NATD1, NAV1, NAV2, NAXD, NAXE, NBAS, NBDY, NBEAL1, NBEAL2, NBEAP2, NBN,
NBPF1, NBPF11, NBPF12, NBPF19, NBPF25P, NBPF26, NBPF9, NBR1, NBR2, NCAM1, NCAM1-AS2, NCAM2, NCAPD2, NCAPD3, NCAPG, NCAPG2, NCAPH, NCAPH2, NCBP1, NCBP2, NCBP2AS2, NCBP3, NCDN, NCEH1, NCK1,
NCK1-DT, NCK2, NCKAP1, NCKAP5L, NCKIPSD, NCLN, NCOA1, NCOA2, NCOA3, NCOA4, NCOA5, NCOA6, NCOA7, NCOR1, NCOR2, NCR1, NCR3LG1, NCSTN, NDC1, NDC80, NDE1, NDEL1, NDFIP1, NDFIP2, NDFIP2-AS1,
NDOR1, NDRG1, NDRG2, NDRG3, NDRG4, NDST1, NDST2, NDUFA10, NDUFA11, NDUFA12, NDUFA13, NDUFA2, NDUFA3, NDUFA5, NDUFA6, NDUFA6-DT, NDUFA7, NDUFA8, NDUFA9, NDUFAB1, NDUFAF1, NDUFAF2, NDUFAF3, NDUFAF4, NDUFAF5,
NDUFAF6, NDUFAF7, NDUFAF8, NDUFB1, NDUFB10, NDUFB11, NDUFB2, NDUFB2-AS1, NDUFB3, NDUFB4, NDUFB5, NDUFB6, NDUFB7, NDUFB8, NDUFB9, NDUFC1, NDUFC2, NDUFC2-KCTD14, NDUFS1, NDUFS2, NDUFS3, NDUFS4, NDUFS5, NDUFS6, NDUFS7,
NDUFS8, NDUFV1, NDUFV1-DT, NDUFV2, NDUFV2-AS1, NDUFV3, NEAT1, NECAB2, NECAB3, NECAP1, NECAP2, NECTIN1, NECTIN2, NEDD1, NEDD4, NEDD4L, NEDD9, NEFH, NEFL, NEFM, NEIL1, NEIL2, NEIL3, NEK1, NEK10,
NEK11, NEK2, NEK2-DT, NEK3, NEK4, NEK5, NEK6, NEK7, NEK8, NEK9, NELFA, NELFB, NELFCD, NELFE, NEMF, NEMP1, NEMP2, NEMP2-DT, NENF, NEO1, NEPRO-AS1, NET1, NETO2, NEU1, NEU3,
NEU4, NEURL1B, NEURL2, NEURL3, NEURL4, NEUROD4, NEUROG2-AS1, NEXN, NF1, NF2, NFASC, NFAT5, NFATC1, NFATC2, NFATC2IP, NFATC3, NFATC4, NFE2, NFE2L1, NFE2L1-DT, NFE2L2, NFE2L3, NFE4, NFIA, NFIA-AS1,
NFIB, NFIC, NFIL3, NFIX, NFKB1, NFKB2, NFKBIA, NFKBIB, NFKBID, NFKBIL1, NFKBIZ, NFRKB, NFS1, NFU1, NFX1, NFXL1, NFYA, NFYB, NFYC, NGDN, NGEF, NGFR, NGLY1, NGRN, NHEJ1,
NHERF1, NHERF2, NHLRC1, NHLRC2, NHLRC3, NHLRC4, NHSL1, NHSL3, NIBAN1, NIBAN2, NIBAN3, NICN1, NICOL1, NID1, NIF3L1, NIFK, NIFK-AS1, NINJ1, NINJ2-AS1, NINL, NIP7, NIPA1, NIPA2, NIPAL1, NIPAL3,
NIPBL, NIPSNAP1, NIPSNAP2, NIPSNAP3A, NIPSNAP3B, NISCH, NIT1, NIT2, NKAIN1, NKAIN4, NKAP, NKAPD1, NKAPL, NKAPP1, NKD1, NKD2, NKILA, NKIRAS1, NKIRAS2, NKPD1, NKRF, NKTR, NKX2-1, NKX6-1, NLE1,
NLGN1, NLGN2, NLK, NLN, NLRC4, NLRP1, NLRP12, NMD3, NME1, NME1-NME2, NME2, NME4, NME6, NME7, NMNAT1, NMNAT3, NMRAL1, NMRK1, NMS, NMT1, NMT2, NMU, NNT, NOA1, NOAZFP,
NOB1, NOC2L, NOC3L, NOC4L, NOCT, NOD1, NODAL, NOG, NOL10, NOL11, NOL12, NOL3, NOL4, NOL4L, NOL6, NOL7, NOL8, NOL9, NOLC1, NOM1, NOMO1, NONO, NOP10, NOP14, NOP16
